GO term: ubiquitin-like protein conjugating enzyme activity
Species: Drosophila melanogaster
Database: Gene Ontology annotations
Description: Isoenergetic transfer of a ubiquitin-like protein (ULP) from one protein to another molecule, usually another protein, via the reaction X-SCP + Y = Y-SCP + X, where both the X-SCP and Y-SCP linkages are thioester bonds between the C-terminal amino acid of SCP and a sulfhydryl side group of a cysteine residue.
Identifier: GO:0061650
Synonyms: small conjugating protein conjugating enzyme activity
Parent terms: is a ubiquitin-like protein transferase activity
Child terms with annotated genes: ubiquitin conjugating enzyme activity (27); Atg12 conjugating enzyme activity (1); NEDD8 conjugating enzyme activity (1); SUMO conjugating enzyme activity (1); UFM1 conjugating enzyme activity (1); Atg8-family conjugating enzyme activity (1)
Aspect: molecular function
Evidence codes: IEA electronic annotation

Genes annotated directly (2):
- ben (bendless): enables, IEA
- CG3473 (uncharacterized protein): enables, IEA

Further genes annotated to more specific terms (30):
vih, CG10862, Ubc10, Bruce, UbcE2H, CG7656, CG40045, CG4502, CG5823, Ubc6, Ubc87F, CG14739, Ubc2, CG7220, CG5440, eff, CG2574, Ubc4, UbcE2M, Ufc1, Taf1, lwr, CG2924, Atg3, Ubc7,
Ubc84D, CG8188, CG17030, CG10254, Atg10
